Gene set: GOBP_NEGATIVE_REGULATION_OF_RECEPTOR_GUANYLYL_CYCLASE_SIGNALING_PATHWAY
Species: Mus musculus
Database: MSigDB 2026.2.Mm, GO biological process
Description: negative regulation of receptor guanylyl cyclase signaling pathway
Exact source: GO:0010754

Members (6):
- Gm45837
- Mtnr1b (melatonin receptor 1B)
- Thbs1 (thrombospondin 1)
- Pde10a (phosphodiesterase 10A)
- Pde11a (phosphodiesterase 11A)
- Nherf4 (NHERF family PDZ scaffold protein 4)
